Organism: Bos taurus
Source: Gene Ontology annotations
Aspect: molecular function
Evidence codes: IBA biological aspect of ancestor; IEA electronic annotation; ISS sequence or structural similarity

Genes annotated directly (1):
- ALG8 (ALG8 alpha-1,3-glucosyltransferase): enables, IEA; ISS; IBA

GO term: dolichyl pyrophosphate Glc1Man9GlcNAc2 alpha-1,3-glucosyltransferase activity
Catalysis of the addition of the second glucose residue to the lipid-linked oligosaccharide precursor for N-linked glycosylation; the transfer of glucose from dolichyl phosphate glucose (Dol-P-Glc) on to the lipid-linked oligosaccharide Glc(1)Man(9)GlcNAc(2)-PP-Dol.
Identifier: GO:0042283
Synonyms: dolichyl-P-Glc:Glc1Man9GlcNAc2-PP-dolichyl glucosyltransferase activity
Parent terms: is a dolichyl-phosphate-glucose-glycolipid alpha-glucosyltransferase activity
